GO term: metallopeptidase activity
Species: Escherichia coli K-12
Database: Gene Ontology annotations
Description: Catalysis of the hydrolysis of peptide bonds by a mechanism in which water acts as a nucleophile, one or two metal ions hold the water molecule in place, and charged amino acid side chains are ligands for the metal ions.
Identifier: GO:0008237
Parent terms: is a peptidase activity
Child terms with annotated genes: metalloendopeptidase activity (17); metalloexopeptidase activity (14)
Aspect: molecular function
Evidence codes: IBA biological aspect of ancestor; IDA direct assay; IEA electronic annotation; ISM sequence model; RCA reviewed computational analysis; TAS traceable author statement

Genes annotated directly (7):
- bepA (beta-barrel assembly-enhancing protease): enables, IEA; RCA PMID:22491786
- loiP (metalloprotease LoiP): enables, IDA PMID:22491786; IEA
- pqqL (periplasmic metalloprotease): enables, ISM PMID:31613892
- tldD (metalloprotease subunit TldD): enables, IEA; IBA
- tsaB (N(6)-L-threonylcarbamoyladenine synthase, TsaB subunit): enables, IDA PMID:19376873
- ycaL (periplasmic protease YcaL): enables, TAS PMID:22505681; IEA
- ypdE (aminopeptidase YpdE): enables, IDA PMID:15901689

Genes annotated directly: enables, IEA (6):
- dcp (peptidyl-dipeptidase Dcp)
- ddpX (D-alanyl-D-alanine dipeptidase)
- mtfA (Mlc titration factor)
- pepN (aminopeptidase N)
- prlC (oligopeptidase A)
- tldE (metalloprotease subunit TldE)

Further genes annotated to more specific terms (23):
mpaA, ytfB, ypdF, nlpD, pepP, rseP, pepD, yfbL, pepQ, mepM, envC, ybeY, iap, sgcX, frvX, map, htpX, pepA, mepA, actS, ptrA, ftsH, pepB
